somite 7
Danio rerio, FishEnrichr library Phenotype GeneRIF

Set type: genes linked to the term through PubMed papers that mention both

Genes (11):
mustn1a, shha, mustn1b, mef2ca, her7, notch1b, her1, dld, notch1a, egfl6, mef2cb
